# glycine N-methyltransferase deficiency

Organism: Homo sapiens
Source: Rat Genome Database disease ontology annotations
Evidence codes: IAGP association of genotype and phenotype; ISS sequence or structural similarity

A hypermethioninemia characterized by autosomal recessive inheritance of persistent isolated hypermethioninemia without cystathionine beta-synthase deficiency, tyrosinemia type I, or liver disease that has material basis in homozygous or compound heterozygous mutation in the GNMT gene on chromosome 6p21.

Genes annotated directly (1):
- GNMT (glycine N-methyltransferase): IAGP from OMIM; ISS from MouseDO

Identifier: DOID:0111037
Synonyms: GNMT deficiency; GNMT-related condition; hypermethioninemia due to glycine N-methyltransferase deficiency; hypermethioninemia due to GNMT deficiency
Parent terms: is a hypermethioninemia
